Organism: Candida tropicalis MYA-3404
Source: Gene Ontology annotations
Aspect: biological process
Evidence codes: IEA electronic annotation

Genes annotated directly (3):
- CTRG_02215: acts upstream of or within, IEA
- FAB1 (1-phosphatidylinositol-3-phosphate 5-kinase): acts upstream of or within, IEA
- MSS4 (1-phosphatidylinositol-4-phosphate 5-kinase): acts upstream of or within, IEA

Further genes annotated to more specific terms (5):
- CTRG_05289 (phosphoinositide 5-phosphatase)
- CTRG_05775 (phosphatidylinositol-3-/phosphoinositide 5-phosphatase)
- CTRG_06238
- INP51 (phosphoinositide 5-phosphatase)
- PIKA (1-phosphatidylinositol 4-kinase)

GO term: phosphatidylinositol metabolic process
The chemical reactions and pathways involving phosphatidylinositol, any glycophospholipid in which a sn-glycerol 3-phosphate residue is esterified to the 1-hydroxyl group of 1D-myo-inositol.
Identifier: GO:0046488
Synonyms: phosphatidylinositol metabolism; phosphoinositide metabolic process; phosphoinositide metabolism; PtdIns metabolic process; PtdIns metabolism
Parent terms: is a glycerophospholipid metabolic process
Child terms with annotated genes: phosphatidylinositol biosynthetic process (2); phosphatidylinositol dephosphorylation (3)
